# lung adenocarcinoma cell

Organism: Homo sapiens
Source: TISSUES (Jensen lab), knowledge channel; confidence from 1 to 5
Aspect: BrendaTissueOBO

A type of bronchogenic carcinoma made up of cuboidal or columnar cells in a discrete mass, usually at the periphery of the lungs. Most such tumors form glandular structures containing mucin, although a minority are solid and without mucin. Growth is slow, but there may be early invasion of blood and lymph vessels, giving rise to metastases while the primary lesion is still asymptomatic.

Genes annotated directly: confidence 4, UniProtKB-RC (27):
- ATRIP (ATR interacting protein)
- FOS (Fos proto-oncogene, AP-1 transcription factor subunit)
- PRRC2B (proline rich coiled-coil 2B)
- KIF16B (kinesin family member 16B)
- ASH1L (ASH1 like histone lysine methyltransferase)
- HOXB7 (homeobox B7)
- UBB (ubiquitin B)
- EPCAM (epithelial cell adhesion molecule)
- GUF1 (GTP binding elongation factor GUF1)
- ATAD3A (ATPase family AAA domain containing 3A)
- ATAD1 (ATPase family AAA domain containing 1)
- FAM76B (family with sequence similarity 76 member B)
- CBFA2T3 (CBFA2/RUNX1 partner transcriptional co-repressor 3)
- TRAF3IP3 (TRAF3 interacting protein 3)
- KIF14 (kinesin family member 14)
- KMT2A (lysine methyltransferase 2A)
- HTR1A (5-hydroxytryptamine receptor 1A)
- CRMP1 (collapsin response mediator protein 1)
- UBC (ubiquitin C)
- HUNK (hormonally up-regulated Neu-associated kinase)
- RPS27A (ribosomal protein S27a)
- TARS1 (threonyl-tRNA synthetase 1)
- UBA52 (ubiquitin A-52 residue ribosomal protein fusion product 1)
- ATP6V1F (ATPase H+ transporting V1 subunit F)
- C14orf93 (chromosome 14 open reading frame 93)
- XPA (XPA, DNA damage recognition and repair factor)
- NUDT6 (nudix hydrolase 6)

Identifier: BTO:0002057
Parent terms: is a carcinoma cell; is a non-small cell lung cancer cell
